absent vertebral pedicles
Mus musculus, Mouse Genome Informatics, Mammalian Phenotype annotations of single-gene genotypes

loss of the two short, thick processes, which project backward, one on either side, from the upper part of the body to the laminae

Identifier: MP:0000140
Synonyms: absence of pedicles
Parent terms: is a abnormal vertebral pedicle morphology

Genes whose perturbation gives this phenotype (4):
- Cirsr (corepressor of RBPJ and splicing regulator): Cir1<tm3a(KOMP)Wtsi>/Cir1<tm3a(KOMP)Wtsi>
- Psen1 (presenilin 1): Psen1<tm1Hko>/Psen1<tm1Hko> PMID:11262239; Psen1<tm1Shs>/Psen1<tm1Shs> PMID:10932180
- Ripply2 (ripply transcriptional repressor 2): Ripply2<tm1.1Ysa>/Ripply2<tm1.1Ysa> PMID:17360776
- Uncx (UNC homeobox): Uncx<tm1Akis>/Uncx<tm1Akis> PMID:10804169; Uncx<tm1Pgr>/Uncx<tm1Pgr> PMID:10804168
